Organism: Mus musculus
Source: miEAA, miRTarBase mature

microRNAs (1):
- mmu-miR-1953

microRNA set: Hn1l
